Disease: brain glioblastoma multiforme
Species: Saccharomyces cerevisiae S288C
Database: Alliance of Genome Resources disease annotations
Description: A brain glioma that has material basis in abnormally proliferating cells derives from glial cells, has symptom seizure, headaches, nausea and vomiting, memory loss, changes to personality, mood or concentration; and localized neurological problems.
Identifier: DOID:3073
Synonyms: brain glioblastoma; glioblastoma multiforme of brain
Parent terms: is a brain glioma; is a glioblastoma
Evidence codes: IEA electronic annotation

Associated genes (2):
- EFT1 (elongation factor 2): marker via orthology, IEA based on EEF2 (Hsa)
- EFT2 (elongation factor 2): marker via orthology, IEA based on EEF2 (Hsa)
